C22orf41
Homo sapiens, Enrichr library BioPlex 2017

Set type: proteins that physically interact with the named protein or belong to its complex
Resource: http://bioplex.hms.harvard.edu/

Genes (40):
ABCB10, CAMSAP2, CENPE, CENPH, CEP164, CNTRL, COG6, COPS2, COPS6, COPS7B, CUL2, FEM1B, HAUS2, HAUS3, HAUS4, HAUS5, HBZ, HOMER1, HOOK3, KIFC3, KIZ, KNSTRN, MAP3K15, NIN, OCIAD1,
OMA1, PEX11B, PRDM6, RB1CC1, RER1, RUNX1T1, SASS6, SCLT1, SPAG5, TRIM24, TRIM71, UBB, VPS53, YIPF3, ZWINT
